Organism: Homo sapiens
Source: Enrichr library lncHUB lncRNA Co-Expression
Set type: genes whose expression correlates most with the named gene across public RNA-seq samples
Resource: https://amp.pharm.mssm.edu/lnchub/

Genes (100):
AK5, AMPH, ANK2, ARHGEF9, ATL1, ATP6V1G2, BEND6, BRSK1, BSN, C1orf216, C2orf80, CACNG3, CACNG8, CAMK2A, CAMKV, CELF5, CHN1, CNKSR2, CNN3, CNTNAP1, CPNE6, CREG2, CYP46A1, DDN, DIRAS2,
DLG4, DNAJC18, DNAJC6, DNM1, ELMOD1, ENC1, ERC2, FAM171B, FRMPD4, GABRA5, GRIN1, GRIN2B, HIPK4, HPCAL4, HTR2A, HTR5A, IQCJ-SCHIP1, KIAA0513, KIAA1549L, KIF3C, MAP1A, MAP1B, MSANTD3-TMEFF1, MYT1L, NAPB,
NCDN, NCS1, NECAB1, NEUROD6, NIM1K, NPTXR, OR14I1, PACSIN1, PHF24, PHYHIP, PNMA2, PNMA8C, PPP2R2B, PPP3R1, PRKAR1B, PRKCG, PTPN5, RAB6B, RBFOX1, RFPL1, RGS7BP, RTN1, SCN2A, SCN2B, SEPTIN5,
SGTB, SH3GL2, SLC12A5, SLC17A7, SLC1A2, SLC39A12, SLC4A10, SLC6A7, SMIM43, SNAP25, SNCB, STX1B, SULT4A1, SV2A, SYN1, SYN2, SYNJ1, SYT11, TAFA1, TMOD2, TTC9B, TUBB2A, VXN, XAGE3, ZNF521

Gene list: LINC01865
